Organism: Homo sapiens
Source: ChIP-Atlas target genes
Method: ChIP-seq peaks within 1 kb of the transcription start site, averaged over public experiments; at most 1,000 genes are listed

Genes ranked by mean peak score (1000):
MTRNR2L8, NBPF1, EEF1A1, TOP1, PKIA, MOB1B, AARD, SPATC1L, TMEM71, SGK3, PHF20L1, RAD21, WWP1, FZD6, RIPK2, PAG1, RMDN1, PDE4DIP, GAGE7, GAGE6, GAGE5, GAGE4, GAGE12I, GAGE12F, GAGE12B,
BNIP3L, CPQ, CPNE3, ANKRD46, CA13, OXR1, THOC3, PGK1, TSEN2, WASHC5, NSMCE2, NDUFAF6, NUDT4B, VAMP3, SLC25A32, DCAF13, TTPA, GTF2E2, FDFT1, LSM5, DCAF10, ZNF451, TP53RK, EBAG9, PLPP5,
ENTPD4, ZNG1E, FAM91A1, NBN, DSCC1, PLEKHF2, RGL1, SMIM19, SLC20A2, GEM, NTAQ1, NECAB1, CIBAR1, ATP6V1C1, STK3, ZNF124, IQSEC3, CLPTM1, CCN3, ASPH, TRUB2, COQ4, ZHX1-C8orf76, ZHX1, TMEM64,
STAC, NUF2, DEPTOR, C8orf76, KANK1, UBXN2B, SUCO, YTHDF3, VPS37A, CNOT7, ATAD2, PSKH2, NIPAL2, FBXO10, LATS1, ARFGEF2, ASAH1, MTDH, PEX2, SYBU, EXT1, RNF38, DEDD, MED30, ERMAP,
FBXO43, C8orf88, RIMS2, SPAG1, EPHX2, TRPC4AP, ZNF782, XPC, LSM3, TPD52, PIP4P2, NOTCH2NLA, MOV10, FBXO32, RECK, CYRIB, SLC44A3, WRN, PLPBP, KRTAP2-4, GMNC, TBC1D31, SDCBP, ZNG1C, TNKS,
PBRM1, GNL3, EFR3A, FBRS, NUP214, RUNX1T1, RALYL, ZYG11B, ACO1, UBE2V2, SMC5, KIAA1586, DPY19L4, ATP5F1E, SRSF10, ZFAND1, FZD3, CLTA, AGPAT5, MTMR9, CTHRC1, ZNF704, XPA, SNX16, MKRN2,
VDAC3, HMCN1, NKX3-1, INTS8, CHD1L, TM2D2, ADAM9, NUDT4, GPAT4, TACC1, ARHGAP29, STX6, ZNF706, ZNF623, MYBL1, RALGAPB, XPO7, GAGE2C, GAGE2B, GAGE2A, TRAM1, LRP12, HFM1, SLC25A51, RTKN2,
CHMP7, TSEN15, SNX21, LEPROTL1, COL19A1, NCALD, ZNF624, ZNF239, TSPYL5, NGLY1, TTLL7, TMEM74, WFDC3, DNTTIP1, OSGIN2, CAMK1, FANK1, MTFR1, HINT2, SPIDR, FBXL2, TLN1, CREB3, CHMP5, BAG1,
C1orf53, KCTD9, CDCA2, UBR5, FAM110B, MRPL15, MSRA, ANO10, ATP6V1B2, PSD3, POFUT1, PLAGL2, BTF3, ZBTB10, SNX5, MGME1, PAM, NPL, ZMYM4, TNPO1, RGS2, PHC2, CLASP2, SS18L2, SEC22C,
EIF4A2, EMC2, ADAM32, VAPB, ADAR, SSH2, WDHD1, SOCS4, CPT2, DR1, PTPDC1, VCP, RNF19A, MOB3B, ASAP1, GGH, FOCAD, SCYL3, THAP1, KIF13B, INTS10, DNAH14, SUZ12, SNX15, ARHGAP39,
SAV1, GSR, TUSC3, ZFYVE9, MAN2A2, BAG2, ROMO1, NFS1, DHRS7, FH, GOLGA7, TNFRSF11B, STK4, SREK1, COLEC10, STX12, SLC35A3, RAB22A, ZFPM2, HNF4G, KBTBD8, CRH, RERE, SECISBP2, GINS4,
ZNG1F, PGBD1, IKBKB, DNAJC25-GNG10, DNAJC25, CRBN, UAP1, MMP16, CYP7B1, ATP6V1H, SETMAR, PCMTD2, CCDC146, SNX7, PARK7, IL1RAP, MIER1, HRH1, AMACR, ZNF16, PKIG, NRG1, FABP5, POLR1E, PDXDC1,
MATN2, PLAA, IFT74, ZNF717, CD55, ZNF596, SUMF1, IGFBPL1, SARAF, TP53INP1, SCARA3, TMEM68, TGS1, TRIM32, ASTN2, IL6ST, CAST, BCAR3, DDAH1, YWHAB, PRKAR2A, ZFP69, BFSP1, SPATA6, FEM1C,
CSGALNACT1, RAB2A, FGF20, TBCA, SNAI2, PPP3CC, IMPA1, PIK3R1, PDE7A, MAPRE1, GLRX2, ZNF202, SCCPDH, PURG, TOMM34, PHF20, PITHD1, EIF5A2, RIOX2, ETV3, ERI3, APTX, UTS2B, CCDC50, ZNF25,
PRKAB2, PCNX4, MARCHF2, VANGL1, TGFBR2, NSMAF, ANK3, SNTB1, PPP2CB, DDHD2, ELL2, ZNF337, SLC25A37, NOL8, KRTAP2-1, CENPP, KAT6A, VGLL3, EPS15, SERP1, EIF2A, SNX31, SLF2, NOTCH2NLC, SCAI,
MLH3, FNTA, CNTNAP3B, SIMC1, PDGFRL, COG2, R3HCC1, FBXO34, CHUK, CHMP4B, CGGBP1, PTK2, PRKACB, TDRD7, RNF139, NFRKB, ERI1, ZNF76, WASHC2C, SSX2IP, SRSF6, LRRC8B, EEIG2, RAB5IF, HNRNPR,
TRIM14, UBE2V1, PARD6B, IQSEC1, CCDC7, B4GALT1, TRIM45, RFX3, URB2, TAF5L, GCLM, RABIF, AUH, SUCLG2, TRAPPC9, GTF2IRD2B, SLC9A8, NAA25, MTHFD2L, DNAAF11, CEP126, RALY, CD83, SAXO1, RRAGA,
RBPMS, PRPF38B, C1QBP, SMAD5, SDC4, ALDH1B1, FAM174A, C1GALT1, TICAM2, LSM8, HGSNAT, EYA1, C21orf58, ZNF32, ST6GAL1, NEIL2, MPZL1, CXCL1, CALU, USP4, PTGFR, SNX2, TEX10, PCNX2, ENPP4,
CLIC5, PROS1, LYST, DYNLT2, ERMARD, E2F5, KIZ, CTBS, CMTR1, PRELID3B, MCU, ETS1, UGCG, SVBP, RSPO2, BRPF3, SIRT5, RC3H2, LEPR, BPNT2, SUSD5, RBM12, NOTCH2, CPNE1, DTX2,
ZNF517, SLC39A14, PDP1, NFKBIZ, NCOA6, CA2, AGL, ZNF287, STIMATE-MUSTN1, STIMATE, PET117, KAT14, ZNFX1, SPATA9, RHOBTB3, PRAG1, PHF19, EED, STRIP1, MAST4, DOCK5, POLR2J3, GSN, SLC39A8, SAMHD1,
FAM151B, ZHX3, SH3GLB1, PRKAA2, WDR41, MCC, NDUFV2, FARP2, DNAJA1, CTNNAL1, TUT7, BIN3, TMEM70, DTWD2, ERMP1, ARHGEF5, MAEL, KIAA1958, ILDR2, HSDL2-AS1, ERICH5, PPT1, NOMO2, FUBP3, PLSCR4,
NOS1AP, BAALC, ZNF326, XPR1, STAMBPL1, CRPPA, CLCC1, AP3M2, RUSC2, RTF2, PIK3CA, LYPLA1, DYNLRB1, BCAP29, ACADM, TUT4, TPR, ODR4, MAL2, ZDHHC3, TMX4, SPECC1, NDRG1, IL12RB2, EXOSC7,
TMEM8B, OSMR, NOTCH2NLB, FNBP1L, FAM221B, DMRTA1, PHLDB2, OPA1, UBE2E2, SQLE, HMGN2, FAM13C, ECE1, TMED7-TICAM2, TMED7, RGP1, LRRCC1, GBA2, CFL2, MAP4K5, GADL1, EDEM1, ATL1, VMA12, STXBP3,
PRXL2C, POLDIP2, PALM2AKAP2, KDM1A, TMED5, OPN3, CHML, CCDC18, XKR9, LACTB2, SLC25A46, CDK5RAP1, ASNS, FERMT2, ZSWIM5, ZNF697, PPARD, DRC9, CAMK4, ACBD3, ZNF365, HECTD2, GALNT12, CDC42BPA, RBM33,
KIF3B, AZIN1, TM9SF3, NUP133, LY6K, ERLIN1, PCLO, C6orf89, AK5, SAYSD1, NIBAN1, BSPRY, COLGALT2, ZNF485, SRSF11, CDKL1, ZBTB37, TOM1L2, NEK7, ENTPD7, DRC3, DMTF1, SDR16C5, RPS20, CHMP4C,
AARS2, PAK2, BCL10, ITCH, BIRC2, ZFAND3, ZNF654, SMARCE1, KLHL32, FBXW2, TRPM3, TMEM65, TTI1, RPRD1B, PAIP1, TTC13, RNF180, DDX59, RAB4A, HIPK1, C9orf72, BRAF, ABCD3, RWDD1, RNF182,
ICE1, ACYP1, ARHGEF28, ZMAT3, TMEM45A, HTR1F, GNG12, MAN1A2, FAM3C, USP33, TTPAL, MOCS2, NFIB, SLC71A1, GDF5, CEP250, SNCAIP, PHTF1, LYN, FOXP1, PPIL1, ERLIN2, ERAP1, TZMP1, PLCE1,
SNRK, RPS6, RNF114, OTUD7B, CSPP1, LYRM9, GNB4, DEPDC1, USP49, ROPN1B, OSBPL9, MANBAL, AGO3, SCAND1, NEK9, GNG10, ZNF341, GPX7, CLDN1, TRIM39, MICOS10-NBL1, MICOS10, LSM6, FAM162A, MIX23,
UBLCP1, ROPN1, RC3H1, RAB18, ZNF658, TERF1, RASAL2, RAD54L2, HIVEP3, PKHD1L1, MARCHF6, EPB41, SNTG1, RFESD, PUF60, ZNF197, RNF115, RB1CC1, POLR3C, NMD3, SMARCA5, SEC61B, OSER1, MTAP, LOX,
FAM86B1, ALG2, CSNK1G3, TMEM260, SDCCAG8, RCSD1, CEP170, SMAP2, PFDN4, PABPC1, MET, ACSL4, SATB1, PRDM2, LMCD1, ZFP69B, RRM2B, RAB11FIP1, PPFIA4, PABIR1, PELO, ITGA1, ABL1, TMEM106B, FRA10AC1,
ZNF445, ZFP64, SMIM8, SLC35D1, PSMD2, TMEM14B, KDM3B, ITGB1, CEP350, TLCD5, MAPK8, IDNK, GSKIP, ATG2B, TRPS1, DYRK3, DYNC2I1, CFAP418, ABHD5, SMC4, PRSS23, PRELID2, MAPK14, TTC12, PINX1,
DISC1, ANKRD31, TSTD2, TMEM183A, NCBP1, GPHRA, DPYD, ARHGEF39, SLC35F3, SCN11A, SC5D, RAB23, CDCA7L, BTBD3, ZBTB38, SH2D4A, SERF1B, SERF1A, PUM1, SLC36A4, PAK1, ACTR5, SLC4A7, ZSWIM7, TTC19,
TEX15, STEAP2, ARHGEF37, SEC13, PREX2, DNAJC1, DHX33, TAF9, SCOC, RAD17, NCOA5, ATP11B, AK6, PPP1R12B, NAA35, GRAMD2B, CD164, CACYBP, C9orf85, ABHD17B, PPP2R2A, PLD1, HROB, ADGRB3, TMEM222,
SIK3, SAR1A, INKA2, KRTAP2-3, NBPF12, GSTO1, UBP1, NLK, LRRFIP2, JPH1, DNM3, SLC30A5, POGLUT3, GPCPD1, STK17A, FBXO4, CTSO, VAMP4, URGCP, HMGCLL1, DDX20, ADNP, ACTA2, SLC30A7, PCMTD1,
NDUFAF4, FAM47E, ATXN7, STMN1, SBSPON, OLFML2B, MALSU1, UHMK1, TCOF1, SERPINB6, PAQR8, IKZF3, SPTAN1, SCP2, PDK4, GRHPR, UBE2R2, PRDM1, PKIB, PCYT1A, NEDD1, MB21D2, EXOC5, DYNC2I2, DTD1,
ARIH2, AP5M1, USP6NL, TTLL11, TATDN2, EGLN1, SLC25A24, PLA2G7, NFATC2, MATCAP2, NT5E, GOLIM4, CHGB, CARMIL1, NIT2, ZCCHC7, USP24, SUB1, PRKCQ, ERBB2, CLDND1, CYP2J2, CEP135, CCDC30, DYNLT2B,
SMYD4, RPA1, FHAD1, FBXW11, DSTN, CCDC69, ASPM, ADA, TLCD4-RWDD3, TLCD4, SDC2, MAML1, DENND1B, UNC13B, GBE1, FERMT1, CMBL, C9orf40, SIPA1L1, POMGNT2, DUSP23, DHCR24, CAMSAP2, ARFGEF1, PXT1,
PHACTR2, KCTD20, SMG7, NOMO3, HDDC2, ARPC5, ST6GALNAC3, RFK, ENTPD6, CDC14A, BSN, PRDX6, NET1, F3, DHRS11, TGFBR1, STX11, SPTLC2, QSOX1, OARD1, NFYA, MAP10, NUB1, LOC107984974, NEXN,
JAK1, GPSM2, TMEM42, SNX19, EIF4EBP1, CCNE2, CAAP1, BTBD9, RNF220, PERP, ARHGAP40, ZDHHC2, PHF3, H3C13, DENND6A, NEGR1, ZNF251, RNF146, MITF, ARRDC3, SLC7A2, SESN2, CCAR2, C7orf25, ATPAF1,
SETX, MBNL1, DCBLD2, CR2, SLC35B3, PTDSS1, MTERF3, CXCL3, WASHC4, NEURL1B, ENDOD1, ZC2HC1C, VPS13A, SEC31A, PRRC2A, PLK2, MAGEF1, DMTN, TCAF2, PANK3, MOCS1, JMJD1C, IDS, ADAMTS12, SLC16A1

Factor: TRIM25 (tripartite motif containing 25)
